extrachromosomal circular dna
Homo sapiens, Harmonizome dataset COMPARTMENTS Text-mining Protein Localization Evidence Scores

Circular DNA structures that are not part of a chromosome. (Gene Ontology, GO_0005727)

Set type: cellular component
Association: protein-cellular component associations from automated text-mining of biomedical literature
Measurement: association by text-mining

Genes (33):
- IGLV7-43 (immunoglobulin lambda variable 7-43)
- RAD52 (RAD52 DNA repair protein)
- PHB2 (prohibitin 2)
- WRN (WRN RecQ like helicase)
- CNOT1 (CCR4-NOT transcription complex subunit 1)
- RECQL4 (RecQ like helicase 4)
- XPNPEP1 (X-prolyl aminopeptidase 1)
- TRAC (T cell receptor alpha constant)
- KRT9 (keratin 9)
- ABCB4 (ATP binding cassette subfamily B member 4)
- IL4 (interleukin 4)
- SIRT2 (sirtuin 2)
- CDC14A (cell division cycle 14A)
- CA3 (carbonic anhydrase 3)
- HK2 (hexokinase 2)
- CENPB (centromere protein B)
- BUB1 (BUB1 mitotic checkpoint serine/threonine kinase)
- LIG4 (DNA ligase 4)
- PHB1 (prohibitin 1)
- H2BC9 (H2B clustered histone 9)
- H2BC26 (H2B clustered histone 26)
- H2BC18 (H2B clustered histone 18)
- H2BC5 (H2B clustered histone 5)
- H2BC4 (H2B clustered histone 4)
- H2BC7 (H2B clustered histone 7)
- H2BC1 (H2B clustered histone 1)
- SKP1 (S-phase kinase associated protein 1)
- RAD50 (RAD50 double strand break repair protein)
- MRE11 (MRE11 double strand break repair nuclease)
- DHFR (dihydrofolate reductase)
- HMGB1 (high mobility group box 1)
- SIRT1 (sirtuin 1)
- RAD51 (RAD51 recombinase)
